Organism: Homo sapiens
Source: Rat Genome Database disease ontology annotations
Evidence codes: IAGP association of genotype and phenotype

Genes annotated directly (2):
- NOP10 (NOP10 ribonucleoprotein): IAGP from ClinVar; IAGP from OMIM; IAGP from ClinVar PMID:17576681; 3 more
- TERT (telomerase reverse transcriptase): IAGP from ClinVar PMID:17785587

Disease: autosomal recessive dyskeratosis congenita 1
A dyskeratosis congenita that has material basis in an autosomal recessive mutation of the NOLA3 gene on chromosome 15q14.
Identifier: DOID:0070015
Synonyms: DKCB1
Parent terms: is a Autosomal Recessive Dyskeratosis Congenita
